establishment of protein localization to golgi
Homo sapiens, Harmonizome dataset GO Biological Process Annotations

The directed movement of a protein to a specific location in the Golgi apparatus. (Gene Ontology, GO_0072600)

Link: http://amigo.geneontology.org/amigo/term/GO:0072600
Set type: biological process
Association: gene-biological process associations from curated gene annotations
Measurement: association by literature curation

Genes (18):
- RGPD2 (RANBP2 like and GRIP domain containing 2)
- RGPD3 (RANBP2 like and GRIP domain containing 3)
- OPTN (optineurin)
- RAB6A (RAB6A, member RAS oncogene family)
- SYS1 (SYS1 golgi trafficking protein)
- SORL1 (sortilin related receptor 1)
- NRAS (NRAS proto-oncogene, GTPase)
- ATP9B (ATPase phospholipid transporting 9B)
- RGPD4 (RANBP2 like and GRIP domain containing 4)
- RGPD8 (RANBP2 like and GRIP domain containing 8)
- PACS1 (phosphofurin acidic cluster sorting protein 1)
- TRIP11 (thyroid hormone receptor interactor 11)
- GCC1 (GRIP and coiled-coil domain containing 1)
- GOLGA1 (golgin A1)
- GOLGA4 (golgin A4)
- RAB33B (RAB33B, member RAS oncogene family)
- GCC2 (GRIP and coiled-coil domain containing 2)
- RGPD1 (RANBP2 like and GRIP domain containing 1)
